Transcription factor: ZNF217 (zinc finger protein 217)
Species: Homo sapiens
Database: ChEA3 tissue library, cervix
Content: genes co-expressed with the factor in samples of this tissue

Co-expressed genes (299):
YEATS2, ALS2, TNKS2, ZNF827, MED13, LATS1, CCNJ, MGAT5, MYT1, TMPRSS6, UBQLN1, CYP4A22, LLNLR-285B5.1, CLASP1, SPDYE8, SIMC1, FHIP1A, MOB3C, DYRK1A, TCF20, PCNX4, TRIP12, AC007256.5, TJP1, MBNL1,
CRMP1, ARHGAP5, ZNF770, RP11-240B13.2, TNPO1, EDDM3CP, ZFYVE9, PPIAP30, KIF25, RP11-524C21.1, NUP153, PTPN2P1, U51561.1, CDS2, NANOGP5, OR11A1, RPS20P33, TENM3, CAB39P1, RPS3P2, AFF4, RP11-74D7.1, SLF2, SPRY4, OTUD4,
RBMS1, GJA3, SETX, EEF1B2P7, RP11-290L1.4, RP11-1060J15.3, SHMT1P1, ARHGAP19, AC023271.1, QRSL1P3, RP11-325E14.5, CSRNP2, RP11-1174L13.2, RP11-718B12.5, UBE2CP1, SPDYE11, AKAP11, RP11-393I2.2, ACVR1B, FOXO3B, CBX3P5, SH3GL1P2, NDUFB9P1, VEZF1, CCNT1,
CDV3, MORF4L1P1, SUCO, RPL7P14, SH3GL1P1, PAICSP1, RP11-556O9.3, EIF4BP5, H1-0, UBXN7, RP11-512F24.1, RP11-553D4.2, RAB15, CTD-2339M3.1, RP4-814D15.1, PDP1, RP11-8L18.2, RP11-174O3.3, DIP2B, RP3-466I7.1, DDI2, RP11-572M11.2, FRYL, RBM27, POLH,
COQ10BP2, MED1, HOXB9, MFSD1P1, SEPTIN7P1, FAM120B, OR52T1P, USP32, RP11-241J12.1, NUTM1, B4GALT5, RP11-330C7.3, RP11-91P24.3, AGGF1P2, PIP5K1A, RP11-457I16.4, HDAC1P2, MAPK8, XXBAC-B562F10.11, DAMA-236L13.20, RP11-629O1.3, RP11-90O23.1, LNPEP, BTF3L4P1, FCF1P7,
RP11-95I19.2, PPM1A, DPRXP3, GIGYF2, MAN2A1, RBM12, KLHL23, NAPSA, TGM4, GCNT1P3, RPL26P9, RP11-411G7.2, RP11-162A12.3, UBE2E1, POTED, RPL12P44, SPIRE1, BX072566.1, ADGRG6, SEC14L1P1, SMC6, PRSS48, MFN1, MINDY4, NSD1,
PPP2R2C, USP31, RPL7P4, RP11-325E5.4, PLET1, RYK, SOCS7, VEZT, PLEKHA8, FOSL1P1, SYCP2L, TDRP, MS4A5, SNRPGP3, ALG3P1, RP3-348I23.3, BANF1P1, CEP170P1, AC007312.3, RAP1AP, CHD8, RP11-624D20.1, FNDC3B, AC005351.1, PANX1,
COX7A2P1, KRT8P4, PBX2, RP11-57B24.2, RP11-328C8.2, TPM3P1, PLCG1, OR13D3P, KHNYN, CTB-2L9.1, PHB1P21, MTPN, PHB1P2, HECTD1, RP4-800M22.2, DCAF17, AC114812.9, SF3A3P1, PHF5AP1, NLK, TMEM245, DMRTC1, C1orf146, NOP9, OR5BH1P,
RP11-831F12.3, PAFAH1B1, RP11-603K19.1, ZNF664, RALGAPB, KLHL32, CHST10, ZNF236, NBPF2P, NUP58, RBM17P2, OFD1P17, RP3-406A7.5, ATRN, RP11-460B17.1, RAC1P7, GGT8P, SLAIN2, CHIAP2, RP11-478C1.8, TCP11L1, RP11-95J11.1, FMNL2, MYBPH, SPRING1,
C22orf23, RP11-504G3.4, BNIP3P42, STX19, NUCKS1, ATP1B1P1, RPS2P41, PPP6R3, DMRTC1B, RP1-128O3.6, PTPN14, UBE3A, LRRC1, AIG1P1, RPEL1, EIF4HP1, PHC1P1, HSFX2, RP11-144H23.2, RP11-9M16.3, RPS15AP10, COX6CP10, ATP5MFP6, RP11-214K3.5, LRRC38,
RP11-268I9.1, ZSCAN5DP, GTF3AP1, RP11-109M19.4, TMCC1, CTD-2017C7.3, ZNF286A, GJC1, NACAD, MTND4LP9, AC013410.1, COLEC10, ERI2, RP11-764I5.1, FABP5P15, USP37, KNL1, AC016909.2, IGKV1OR2-108, RP11-667M19.5, NUTM2HP, KAT6A, CRIM1, RP4-581O6.1, HIGD1AP16,
RP5-916O11.3, RP11-662B19.1, MYL6P2, HIPK2, AC013286.1, PRPS1P2, AFDN, H3P26, FGD6, MROH5, GABRB2, RP11-692E14.1, RP11-167P22.4, NIPA1, USP9X, QSER1, PTPN5, NCKAP1, RP4-612C19.2, MSL2, IGF2BP3, RP11-927P21.6, RP4-800G7.3, RBMS1P1
